Organism: Homo sapiens
Source: miEAA, NPInter precursor

microRNAs (1):
- hsa-mir-6838

microRNA set: MYL12A
